Organism: Homo sapiens
Source: ChEA3 tissue library, urinary
Content: genes co-expressed with the factor in samples of this tissue

Co-expressed genes (300):
BRAT1, TCEA2, TMEM175, RHOT2, CTBP1, SGSM3, RFNG, TYK2, HMG20B, PCED1A, UCKL1, PPP1R12C, FAAP100, XAB2, PTOV1, MVB12A, PPP6R2, ZNF517, HEXD, ZNF512B, BTBD2, SPPL2B, TAF6L, PCSK4, INPPL1,
SCNN1D, YJU2B, ATG4B, ENKD1, IFT27, EBF4, TMEM94, SNRNP70, GLI4, MUS81, SAXO4, ATP13A1, CAPN10, SPSB3, TAF1C, IRF3, ZNF76, ACAP3, INTS15, MLLT1, RANBP3, HDAC10, TSC2, LEMD2, CSNK1G2,
TBKBP1, RHBDD3, IFT140, KAT2A, CENPT, DHPS, TELO2, ZNF837, SSBP4, RING1, CEP131, ADAMTS13, GAK, INO80E, RAB40C, TMEM259, FIZ1, BRF1, PPP2R3B, GTPBP6, CCDC61, XRCC1, PACS2, RFX1, WASHC1,
FZR1, CC2D1A, STX10, SLC29A2, PPIL2, SIN3B, IDUA, USF2, PCGF2, PRKCSH, QTRT1, GPS1, ZNF358, TRIM28, SELENOO, DUS1L, CDAN1, ZBTB48, MYL5, CNTROB, SARS2, DXO, ULK1, CRTC1, LRRC56,
CLASRP, PPP2R1A, SCYL1, GIGYF1, LZTR1, PIDD1, MTHFSD, WDR6, VARS2, ARHGAP39, LMF2, PNKP, TMEM161A, ZFPM1, KLHL22, C1orf159, DCAF15, FOXRED1, ZNF784, MED25, TAB1, SH2B1, ZFYVE27, SLC27A3, ZNF444,
SEMA6C, KAT5, MUTYH, TOR2A, ZNF580, AUP1, RUSF1, TSEN54, NELFCD, RHPN1, MED24, CCDC22, NPHP4, KRABD3, MZF1, TARBP2, CCAR2, E4F1, NAT9, SAMD11, CPSF1, TMEM129, NPEPL1, USP20, MTA1,
NCKAP5L, MAMDC4, MIGA2, TRMT1, UNK, PICK1, TJAP1, HSPBP1, MXD4, SUGP1, EIF3G, CLDN15, ZNF579, MEN1, ATN1, STRN4, SHC2, IZUMO4, MED16, MIB2, ALDH16A1, NELFA, ZNF324, SIX5, NECAB3,
ASPSCR1, RBM10, ANO8, AXIN1, AKAP17A, ZNF467, MAP2K7, WASH7P, AKAP8L, IRF2BP1, ZSCAN18, SRRT, LRCH4, BAP1, ZFTRAF1, OGFR, PIGQ, PRR22, ZNF316, ISYNA1, ZNF865, RFXANK, ERF, STARD3, SF3A2,
H1-10, SMARCA4, POLRMT, COPE, OTUD5, RECQL5, SNAPC4, CHTF18, KIF7, CCDC102A, ZBTB17, MAMSTR, SDR39U1, PTDSS2, KNDC1, CTB-50L17.10, ADGRL1, ILF3, POLL, PPOX, SH3GL1P3, RNF31, FBF1, DDX56, CEP164,
DDRGK1, SHARPIN, FBRSL1, DGKQ, SPOUT1, ULK3, FO538757.1, STK11, DGCR2, MAN2C1, TUT1, LRRC24, AC138969.4, MTG1, LRRC45, DMPK, YJEFN3, VPS9D1, ARHGAP33, FOXP4, INAFM1, TMED1, MAEA, NR2F6, TAFAZZIN,
TLE6, INTS1, PRR14, KLHL17, PIK3R2, MIIP, PGLS, PIH1D1, ECSIT, SH3GLB2, RTEL1, SLC22A17, TRPT1, UBALD1, BAHCC1, TLE5, CDK5RAP3, GGA1, TIMM44, SYMPK, ARAF, TRMT2A, CDK10, RPL28, TUBGCP2,
TRABD, TUBGCP6, SART1, YIPF2, GOLGA2P7, SLC75A1, OGFOD3, ABHD17A, NUBP2, CLCN7, TMEM8B, REXO1, DPH7, RP11-793H13.10, MLST8, NSMF, DENND6B, NOP53, GET4, APBB3, ZNF653, GDI1, MKS1, WASH3P, EVI5L

Transcription factor: ZNF446 (zinc finger protein 446)
